Organism: Homo sapiens
Source: ChIP-Atlas target genes
Method: ChIP-seq peaks within 1 kb of the transcription start site, averaged over public experiments; at most 1,000 genes are listed

Genes ranked by mean peak score (1000):
NPAS4, IQSEC3, CPLX2, HTR5A, BARHL1, XKR7, RAB37, MTFR2, FANCD2, CRNKL1, CFAP61, MCOLN1, CENPW, RABL2B, INSM2, SHQ1, CHGB, SGO1, QTRT1, NCAPH, RTF2, NUF2, NOL8, CENPP, VPS33A,
IQGAP3, BLM, BIRC5, SHCBP1, NTSR2, PCOTH, MIPEP, TRMT6, MCM8, MAPK8IP2, CELSR3, LRRC59, WASHC2C, CEP55, GTF2H3, EIF2B1, NUDT15, KIF15, KIAA1143, MARCHF8, MRPL27, EME1, PBK, EXO1, WFDC3,
DNTTIP1, SKA1, HMGB1, CCNB2, FBXW9, ATP6V0D1, TMEM186, PMM2, NEK10, ZAR1L, BRCA2, CEP135, RNF166, CTU2, MFSD1, PNPT1, SGO2, MAD2L1, CCDC150, NOL10, BUB1B, TRIP13, IPO4, BRD9, NME1-NME2,
NME1, CCNA2, DEPDC1, BUB1, NEIL3, TTC23L, ZNF721, PIGG, TRIP4, MCM10, ZNF530, UTP25, UTP20, HEXA, FANCI, ACOX3, NET1, DSN1, ZNF497, TFIP11, IQCH, AAGAB, VTA1, NMBR, UGGT1,
WASHC5, NSMCE2, CCDC30, COMMD9, MTHFD1L, GINS1, MMUT, CENPQ, XRCC2, CKAP2L, KNOP1, SKA3, MRPL57, COG7, C16orf46, G6PC3, ZFPL1, CDCA5, NOC4L, DDX51, GGH, RAD54L, LOC101928764, RNASEH1, SPNS1,
H4C12, PLK4, COPS8, FAF1, ZNF23, EXOSC5, BCKDHA, POLQ, ATR, DZIP3, CIP2A, TRMT61B, ESCO2, AARS2, ZNF26, EDC3, C6orf89, NUDT1, MRM2, CDC20, LOC112694756, TTK, KICS2, PLK1, DDX19A,
STAT1, AURKB, ATAD5, CCDC86, PMS2, AIMP2, TSN, RTKN2, CFAP43, CCNB1, SCFD2, PLEKHM3, NAT10, UBA52, SLC35A3, KIF18B, STIL, TASP1, SKIC2, NELFE, URB2, TAF5L, MKS1, HM13, LTV1,
KIFC1, ULK4, RFC3, PEX3, ADAT2, TBL3, THOC3, PCNA, CDK5RAP1, G2E3, IFT38, CDC25A, VAC14, GMCL1, WDR90, WDHD1, SOCS4, ATIC, CEP112, TCF19, CCHCR1, MIS18A, ADPGK, NAGK, SLC25A26,
YARS1, S100PBP, AUNIP, TIAL1, DDX18, CDC6, RRP12, WASHC2A, LAMP1, RAD54B, POLD3, URB1, IFT70A, CWC25, SPAG16, NPHP1, CPEB4, SYS1, HASPIN, TSR3, GNPTG, RFC5, VPS53, L1CAM, PARPBP,
NUP37, WIPI1, METTL3, CCT2, SPC25, CCDC92B, MYBL2, FBXW8, ODF2, MRPL44, CLCN7, ZBTB9, PPIH, RAD51, HJURP, GTSE1, ZNG1A, KIF20A, DLGAP5, BRD8, DTD2, FARSB, KIF23, CFAP263, HEATR5A,
COQ9, CIAPIN1, C1orf159, SCFD1, FBXO5, NDC80, METTL4, MDN1, EIF2S1, ATP6V1D, POLR2C, NUDT2, KIF24, TRIM37, PSMC3IP, TMEM230, MARS2, DYNC2I1, EIF2B3, IFT56, TBC1D16, CCDC40, GPN1, CCDC121, PKIG,
IARS1, USPL1, PWP2, LOC102724159, MND1, TAF13, SLC38A7, POMZP3, ZNG1B, SNRNP200, KIF3B, FIGNL1, ARFGAP1, NEK2, LONP2, ABCC11, PRKAR1B, SNAPC5, SAR1B, RRM2, EBNA1BP2, DIAPH3, CFAP57, METTL15, KIF18A,
POLR2J3, RAD18, FAM227B, DTWD1, CCNDBP1, DYNC2LI1, MORN2, DHX57, PPIL4, CYB5R4, COMMD4, NDUFAF5, ESF1, ERCC4, KLHL12, UTP4, DERPC, CHTF8, EFTUD2, DNAAF19, STX18, CDC25C, NAA40, DCLRE1B, AP4B1,
SLF1, KIAA0825, KLHL18, KIF9, SAAL1, SURF6, LSM5, ANKEF1, SF3A1, CCDC157, NEURL2, CTSA, CFDP1, AHI1, FBXO25, SRRM3, RABGGTA, WDR45B, KIF2C, DHX37, OPA1, POLR1B, TBC1D13, ZMPSTE24, ZNF696,
RHBDD2, PARL, DCK, RBKS, EFHC1, BABAM2, ZNF593, CHRM4, C1orf232, MFF, INTS12, GSTCD, FBXO32, EFCAB11, CFAP53, SEC14L1, MTF2, PPP2R3B, PIMREG, MTIF2, H4C15, H4C14, ZBTB49, LYAR, PHOSPHO2,
CFAP210, CCDC15, USP30, PGBD5, TMEM208, FBXL9P, CEP128, ANAPC1, NLE1, SSNA1, ANAPC2, STX16, RRM1, FRG1, ZNF529, RABL2A, CARS1, TROAP, ZBED11, ERLEC1, DUS2, DDX28, ASB3, MRPL21, IGHMBP2,
ATP6V1H, PBRM1, GNL3, TAF3, XPO5, POLH, NOL7, FAM161A, GFM1, TSFM, CCDC34, ABCC6, TOPBP1, TF, LRRC57, HAUS2, STK4, VRK1, RTTN, RNMT, MIMS1, IFT172, DHDDS, PRCP, DDIAS,
CEP126, STOML2, THADA, SECISBP2L, DNAJC10, TRMT44, ZNF778, PIAS1, NUP93, TOR1A, GLE1, MOB4, TPX2, C1QBP, EXOC2, SNF8, XRN2, AP5Z1, NAA20, WDFY1, RBM28, AP3D1, KATNA1, LZTFL1, RRN3,
FITM2, CHRNB2, TRAIP, KIF14, SF3B5, WDR4, ERLIN2, LHFPL5, COMMD1, DYNLRB2, DHX33, CIAO3, UFSP2, PGS1, PSMD3, ABCF1, SCLT1, NSFL1C, MYBL1, C4orf33, UTP15, ANKRA2, NOP9, LDAH, DHRS1,
TIMM23, MZT1, BORA, ZNF688, ZNG1E, RBM45, RBM19, PSMD7, EIF4A3, GNL2, CFAP69, TTF2, TM9SF1, DSCC1, POC1A, UQCC4, CENPE, CCDC138, GTPBP10, ZSCAN16, USP2, ADPRS, AOPEP, TTLL4, DYNLL1,
MED23, SLBP, SPACA9, NEK11, ASTE1, AK8, MIEN1, METTL9, CCDC137, PET117, KAT14, GOSR2, TTF1, TRIAP1, TBC1D19, RMI2, CCT4, DCP1A, PINX1, SLC38A12, NAT9, DNAJC24, DCDC1, RPF2, KLHDC4,
ZWINT, YWHAE, ARHGAP11A-SCG5, ARHGAP11A, PUS1, MRM3, GLOD4, STK36, RNF25, SCRN3, CIRSR, ERI1, AAR2, TIGAR, STAU1, H4C11, DDX27, WDR25, WARS1, DBF4B, CLEC16A, SMC2, RPS7, MUL1, MOK,
PLD6, PDCD2, TMEM248, NDUFA10, FCF1, AREL1, MRPL40, HIRA, ADAT1, SIK2, PSMD9, HPD, HEATR1, TBCEL-TECTA, TBCEL, EIF3CL, EIF3C, ATG16L1, SNRPB2, METTL1, ERCC3, EEF1AKMT3, RARS2, ORC3, KCTD18,
TTLL11, TRNT1, HAUS5, RPGRIP1L, FTO, UNG, SNRPD1, TCTN1, SLX1B, SLX1A, DDX1, BOLA2B, BOLA2, CNPY3, SLC39A3, DPH1, CMTR1, DNA2, C2orf69, MTG1, TMED5, TICRR, CFAP54, CCDC18, RIMOC1,
RRP1, RRP8, ILK, RPL6, PTPN11, ALMS1, VARS1, TEFM, NDUFAB1, ENDOV, PKP4, MCAT, CCDC148, SPRYD4, MFAP3, FAM114A2, CYBC1, ARL6IP1, HPCA, USP20, C9orf78, TADA2B, IFT57, CFAP184, PSMD6,
NOMO2, DSTN, BFSP1, BRIX1, GMNN, CENPS-CORT, CENPS, FKBP1A, RNF40, CFAP119, SF3B6, FAM228B, VPS35, GINS4, PSMF1, GDAP1, SNAP47, PSMD14, JMJD4, FANCM, ZNF337, WDR35, DYNLT2, NRAS, ERMARD,
CENPF, NOL6, CUL9, BOLA2-SMG1P6, ALG1, QTRT2, CEP43, CCDC191, STK32C, LRRC27, RMC1, ZZEF1, CYB5D2, MMP24, ZC3H18, UNC50, PPWD1, PIGU, COA5, CENPK, AP3S2, OXNAD1, DPH3, UBFD1, EARS2,
ATRIP, YKT6, PITHD1, E2F8, PPAN-P2RY11, PPAN, DNAJC9, YWHAB, VGF, UBE2C, SYP, SPATA33, TRMU, NUP35, FAM177A1, C5orf34, FSD1L, LIAT1, PSME3, PTPN1, NSUN5, NOC3L, CASC3, SNRPC, NUP214,
DNAJC25-GNG10, DNAJC25, IFT54, NCAPG, MRPL3, PARG, BOD1L1, USP19, ZNF142, BCS1L, ATRN, SNRPE, CCDC88A, SPC24, COPS7B, MCM7, AP4M1, ZNF461, ASF1B, ATP6V1C1, CDK1, PNO1, NUP107, SRPRB, RWDD1,
ZSWIM7, TTC19, GPS2, SYNRG, WDR81, REXO5, ERI2, CCDC146, WDR62, THAP8, WDR43, DDX46, TEDC2, CSTF1, AURKA, EMC8, DIABLO, COX4I1, SRFBP1, NCOA5, CEP162, PDPR, DYNC2I2, NDUFS3, KBTBD4,
EDEM2, BUD13, RBSN, CCNL1, SF3A3, GARS1, BRAP, ACAD10, RNF141, ELP1, ABITRAM, FASTKD4, FAM120B, ALG10, RIOK1, MIS18BP1, CAGE1, SLC35E1, NUP42, HROB, DRG2, WDR27, ISOC1, C6orf120, ZNF165,
R3HCC1, ITGB3BP, EFCAB7, NOMO3, ZFYVE1, RPIA, POLR3D, NABP1, H4C4, OIP5, NUSAP1, ZNG1C, LRRC47, UBXN11, INPP5K, KCTD5, BOLA3, NEMP1, MOSPD2, FANCB, GTF3C3, IRF9, DPY19L4, SHC1, CKS1B,
C18orf32, UCHL5, TAF1B, RO60, SMIM26, RUSF1, BBS1, GTF2H2C_2, GTF2H2C, SACK1D, BLOC1S1, KPNA2, ZNF549, SNRPF, RUNDC3B, SLC30A6, TARS3, SCRT2, COQ2, GLRA1, ARL8B, BRCA1, ANKRD42, TTPAL, SPCS1,
PSMD12, GLT8D1, DCXR, ZNF714, TMEM222, RANBP2, DCAF10, TMEM175, LDHA, GAK, ATAT1, RSPH3, NOMO1, TRMT5, SLC38A6, MRPL4, EXOSC6, ENOSF1, ATXN1L, RCCD1, CFAP410, ATAD3B, ACTR5, ZNF76, POLL,
DPCD, POC5, FAAP24, CEP89, TOMM22, SLC35F5, POLR3E, SLC60A2, PUM3, CNDP2, DNAJC6, HMGN2, TPRKB, RSRC1, SVOP, GOT2, FAM110A, FOXJ3, B3GAT3, PRMT2, TUFM, SH2B1, SPTLC1, SLC35F6, LTN1,
FBXW2, SRGAP2B, RUMY4, RUMY3, GINS2, TATDN3, SEC31A, RHOT2, NSL1, NECAP2, WDR36, MTCH1, TRMT61A, TACO1, BICDL1, PGBD4, GPATCH4, GFOD2, EMC7, CTNNBL1, PPID, TSEN15, THAP5, DPH7, DNAJB9,
SUMF1, EXOSC9, BDP1, SELENOS, WTAP, SOD2, EAPP, AGL, TPH2, SLC25A32, RLF, LONP1, DCAF13, CATSPERD, TMEM129, TACC3, HPS5, GTF2H1, MRPS17, CYCS, CCDC57, TMEM67, ERCC5, FHIP1B, BMS1,
ZGPAT, NAP1L4, IDH3B, ARFRP1, TMEM18, NRL, MAP3K8, DCAF11, ZC3H15, SEZ6, ZER1, TOX4, RAB2B, SERINC3, RPP21, CDADC1, PFAS, GCDH, IFT70B, ANGEL1, CEP152, SCNM1, MAN2B2, LYSMD1, ATG7,
STK16, PIP4K2C, KNL1, GLB1L, L3MBTL2, ROMO1, NFS1, EDC4, SLC35H1, PALB2, DCTN5, PRADC1, CCT7, ZNF501, SEC24A, PPP1R11, LIN9, ZC3H10, RINT1, SPOUT1, MSH3, DHFR, SRSF11, MAGOH, LRRC40,
RFWD3, PARK7, MVK, REEP4, PDXDC1, MAK16, LAMTOR5, DDX21, CENPH, VCPKMT, RBM18, MRRF, MRPS31, MELK, ACTR6, ENTPD7, PPIL3, NOB1, NIF3L1, LRWD1, COPS9, ALKBH4, TMEM231, STYXL1, LLPH

Factor: ARID4A (AT-rich interaction domain 4A)
